Organism: Escherichia coli K-12
Source: Gene Ontology annotations
Aspect: biological process
Evidence codes: IDA direct assay

Genes annotated directly (1):
- yfaE (ferredoxin-like diferric-tyrosyl radical cofactor maintenance protein YfaE): acts upstream of or within, IDA PMID:17880186; IDA PMID:18314964

GO term: ferredoxin metabolic process
The chemical reactions and pathways involving ferredoxin, any simple, nonenzymatic iron-sulfur protein that is characterized by having equal numbers of atoms of iron and labile sulfur. Iron and sulfur atoms are present in one or two clusters of two or four atoms of each.
Identifier: GO:0006124
Synonyms: ferredoxin metabolism
Parent terms: is a protein metabolic process
